trehalose catabolic process
Schizosaccharomyces pombe, Gene Ontology annotations

The chemical reactions and pathways resulting in the breakdown of trehalose, a disaccharide that consists of two molecules of glucose and is isomeric with sucrose.

Identifier: GO:0005993
Synonyms: mycose catabolic process; mycose catabolism; mykose catabolic process; mykose catabolism; trehalose breakdown; trehalose catabolism
Parent terms: is a trehalose metabolic process; is a disaccharide catabolic process
Aspect: biological process
Evidence codes: IBA biological aspect of ancestor; IEA electronic annotation; IMP mutant phenotype

Genes annotated directly (1):
- ntp1 (alpha,alpha-trehalase Ntp1): involved in, IMP PMID:10223994; IMP PMID:15965643; IMP PMID:9729425; IMP PMID:9974219; 2 more
